Carcinoma, Papillary, Follicular
Homo sapiens, Harmonizome dataset HuGE Navigator Gene-Phenotype Associations

Set type: phenotype
Association: gene-phenotype associations by automated GWAS curation
Measurement: genetic association by text-mining

Genes (13):
- GSTT1 (glutathione S-transferase theta 1)
- HRAS (HRas proto-oncogene, GTPase)
- CDKN1B (cyclin dependent kinase inhibitor 1B)
- BRAF (B-Raf proto-oncogene, serine/threonine kinase)
- VDR (vitamin D receptor)
- RET (ret proto-oncogene)
- GNB3 (G protein subunit beta 3)
- AKT1 (AKT serine/threonine kinase 1)
- KRAS (KRas proto-oncogene, GTPase)
- GSTM1 (glutathione S-transferase mu 1)
- PIK3CA (phosphatidylinositol-4,5-bisphosphate 3-kinase catalytic subunit alpha)
- P2RX7 (purinergic receptor P2X 7)
- NRAS (NRAS proto-oncogene, GTPase)
